DPC 423
Homo sapiens, Probes & Drugs

Targets (9):
- PROC (protein C, inactivator of coagulation factors Va and VIIIa): biochemical pActivity 5.75
- KLKB1 (kallikrein B1): biochemical pActivity 7.21
- F9 (coagulation factor IX): biochemical pActivity 5.66
- F10 (coagulation factor X): biochemical pActivity 9.82
- NGFG: biochemical pActivity 7.21
- F2 (coagulation factor II, thrombin): biochemical pActivity 5.22
- PRSS3 (serine protease 3): biochemical pActivity 7.22
- PRSS1 (serine protease 1): biochemical pActivity 7.22
- PRSS2 (serine protease 2): biochemical pActivity 7.22
